TMEM87B
Homo sapiens, miEAA, miRTarBase mature

microRNAs (13):
hsa-miR-335-5p, hsa-miR-4287, hsa-miR-4469, hsa-miR-4476, hsa-miR-4533, hsa-miR-4685-3p, hsa-miR-4713-5p, hsa-miR-5003-3p, hsa-miR-606, hsa-miR-629-3p, hsa-miR-6867-3p, hsa-miR-6876-5p, hsa-miR-7113-3p
